Organism: Homo sapiens
Source: Harmonizome dataset Pathway Commons Protein-Protein Interactions
Set type: interacting protein
Association: protein-protein associations from low-throughput or high-throughput protein-protein interaction data
Measurement: association by data aggregation

Genes (9):
CTNNB1, GNAI1, GNAI2, GNAI3, GNAO1, IRS1, KIT, PPFIA3, UBC

Gene set: PTPRU
protein tyrosine phosphatase, receptor type, U. The protein encoded by this gene is a member of the protein tyrosine phosphatase (PTP) family. PTPs are known to be signaling molecules that regulate a variety of cellular processes including cell growth, differentiation, mitotic cycle, and oncogenic transformation. This PTP possesses an extracellular region, a single transmembrane region, and two tandem intracellular catalytic domains, and thus represents a receptor-type PTP. The extracellular region contains a meprin-A5 antigen-PTP (MAM) domain, Ig-like and fibronectin type III-like repeats. This PTP was thought to play roles in cell-cell recognition and adhesion. Studies of the similar gene in mice suggested the role of this PTP in early neural development. The expression of this gene was reported to be regulated by phorbol myristate acetate (PMA) or calcium ionophore in Jurkat T lymphoma cells. Alternatively spliced transcript variants have been reported. [provided by RefSeq, Aug 2010] (NCBI Entrez Gene Database, 10076)
Link: http://www.ncbi.nlm.nih.gov/gene/10076
